# COLO 699

Organism: Homo sapiens
Source: Harmonizome dataset Klijn et al., Nat. Biotechnol., 2015 Cell Line Gene Expression Profiles
Set type: cell line
Association: gene-cell line associations by differential expression of gene across cell lines
Measurement: gene expression by RNA-seq

Non-small cell lung cancer cell line. (BRENDA Tissue and Enzyme Source Ontology, BTO_0003017)

High expression (945):
SSU72, MTMR9LP, NCAPH2, NOL12, BICD1, ANKRD54, MPV17, TOMM22, LOC100130157, CA5BP1, DDX11, PDXP, FAM43A, LMF2, PICK1, CYB5R2, TNRC6C, TRMU, BFAR, FZD3, THADA, ATP1A1, ZCCHC9, PBK, GGA1,
SBF1, TTL, TAB1, TNKS, PPP6R2, SNORD139, CHAF1B, CHKB, IPO8, EXOSC4, ETFBKMT, SELENOO, POLR2F, ATP1B3, NCOR2, EIF3L, DIP2B, ALG12, JOSD1, SEPTIN7P2, PARVB, PRKAR1A, GCAT, TEX264, TCEAL8,
PLOD3, ANKS1B, ZNF696, FAM167B, SLC25A16, DNAL4, PTPRG, ANKRD53, LMCD1, PARN, BRD1, CDPF1, SNORD83B, C1orf198, DCTN5, PTPRG-AS1, SNORD83A, RPUSD3, NUP50, CBY1, RNF144A, MAPK11, TBC1D22A, MIF-AS1, PCID2,
MIF, PEPD, CRELD2, CEP19, DENND5B, ATXN10, HLA-G, LOC100506472, LGALS1, ITGA7, COL11A2, WDR25, PARP8, CAPRIN2, CKMT2-AS1, MRAP, LRRC58, SH3BGR, PIR, PEX26, QKI, ATP6V1E1, PIR-FIGF, LOC90834, GTPBP1,
ILKAP, FAM87B, HSBP1L1, GAS2L3, ZNF407, SORBS1, MIR658, FGFBP3, UAP1L1, HDAC10, DUS3L, CDC45, SNORD43, NCKAP5L, MIB2, ZFYVE16, PROZ, RGS2, AP5B1, SGSM3, STK38L, LRCH3, TCEAL9, KLHL42, FMNL2,
ITGA9, HUS1, SPHK1, SLC7A5, SLC25A44, CLDN20, ADARB1, ZCCHC17, SLC66A2, CHKB-CPT1B, ESS2, TMEM184B, PIM3, ISCA1, PRODH, UBE2L3, MIR4723, URM1, MICALL1, SLC26A4, FGFR1OP2, ATP6AP1L, FN3K, HDHD5, TRABD,
SEPTIN9, SIRAL2, CSNK1E, SRP14, RARS2, COL9A3, DTD2, IL17D, FYN, UTP20, URB1, TMEM64, SCO2, GCNT2, MED21, AK8, PMF1, C18ORF21, PRSS12, RAB15, SCARF2, CLDN15, UCK1, RHBDD3, CYP20A1,
ARSA, ANAPC5, POP1, GPR137B, GTSE1, SETD9, MAP3K6, DIAPH2, NELFCD, HOOK3, ATP7A, BIN3, MRPL58, NEDD4L, PLPP1, MPHOSPH8, NAV2, LYSMD4, TUBGCP6, BCL2L13, TACC1, VMA12, PPIL2, CDK2AP1, AARS2,
PMF1-BGLAP, DGCR8, DCPH1, MAPK8IP2, DNM3, DDX11-AS1, DDTL, ABHD6, MINAR1, H3-3B, SGTA, R3HCC1L, ZNHIT1, CA14, LOC100506124, KCNAB2, DDT, C3orf52, FIS1, LAMA2, TM7SF3, CD63, TMA7, CREM, VWA1,
PHF20L1, RANBP1, CKMT2, PLA2G6, MRPS35, MIR1306, PIP4P2, SH3PXD2B, PCBP4, PIGX, ATP1A1-AS1, AFAP1L1, AMDHD2, PPP1R3B, IMPA1, FGD4, DDX17, FAHD2A, DGCR6, PYGB, LOC729603, ARMCX6, UBTD2, GORASP1, UNK,
FABP3, KIAA0513, ABHD10, PRPSAP1, C3orf49, NDUFAB1, ZNF362, FLJ13224, HPS1, BEX3, HPS5, ZDHHC8, POMZP3, CAPN3, UFD1, PGM1, CDH4, CSRP2, SAMM50, CDK4, PRPS2, OTUD7B, SS18L1, ZWINT, GET3,
MN1, VSIG10, IL12RB2, CHM, THAP7, TNFRSF19, MERTK, OSBPL1A, SEC22C, ZNF197, AP5Z1, SLC44A1, DNAAF1, MRPL40, ALG14, SLC3A2, FAM20A, SSR4P1, CHKB-DT, CD55, GLMP, PCMT1, PPM1F, TMEM240, NNT-AS1,
GYG1, SLC11A2, IER3IP1, SLC39A14, DGCR6L, TOMM7, CNDP2, MRPS24, CUL4A, UBXN2A, TOP3B, TBC1D16, EVI5, FGFR1, GAK, TMPRSS5, SLC35B2, SFT2D2, SDF2L1, MIR3911, UBXN8, ZNF407-AS1, PSMG3, PCDH12, LOC100286925,
SRBD1, MAP7D2, WDR82, SPRING1, CYB561D2, EXOSC10, THAP7-AS1, PBX4, ALDH9A1, TUBA1B, AIF1L, TARBP2, TMEM222, TRMT2A, NPFF, AFG3L2, DEAF1, MED15, TFAP2A, BANP, URGCP-MRPS24, SLC60A2, CERK, NSD3, SGK3,
EGFL8, TNFRSF14, STXBP1, RFLNB, C8orf44-SGK3, GSTP1, AHCYL2, BAIAP2L2, PRR34, CCDC71, BAP1, ZNF789, PON2, TMEM181, HR, LANCL2, IGF2R, LYPLAL1, DCUN1D3, GPAT3, CLTRN, XRCC2, RNF138P1, FA2H, DOHH,
PIN1, CCDC91, SLC15A4, PI4KA, H2AZ1, JAGN1, NR4A1, UBAP1L, FEN1, DAZAP2, CNP, AP1S2, STAT2, TXNRD3, MCC, NPIPB11, PRORSD1P, DPP7, KAZN, NDUFB4, ANKRD36BP1, HSPE1, EIF3B, SOCS6, MAPK1,
MAPK12, CLIP4, PKIB, FNTB, ATP9B, LRRC34, CPT1B, LGALS3, NUDT1, CDK2, NDEL1, LOC100133091, PMEL, ST6GALNAC2, COL18A1, TMTC2, SLC22A1, C22orf39, CNOT9, QRICH2, NDUFB7, HSPE1-MOB4, WSB2, PTPN13, MIPEPP3,
BACE2, LOC100506985, ZDHHC6, RAB7A, DIABLO, LIMS1, LOC100129215, MAPKBP1, ZC3HC1, ARPC1A, MITF, CACNA2D2, RBAK-RBAKDN, VPS41, PMS2P4, RPP14, TANGO2, PI4KAP2, SNHG11, BCAP29, AASS, INTS13, GPR62, MIR4685, SLC9A3,
TTC38, SLC7A2, NDUFB2, TIMELESS, LRRC74BNL, CHURC1-FNTB, ASAH1, SUN2, SNX30, NOD1, MTG1, ZNF611, ARL6IP4, PDE6D, LINC01588, CDK5, H3-5, INKA1, MBP, ECHS1, MGAT5B, HMGXB4, MPV17L2, ERGIC2, USP4,
PHF5A, CEMP1, TAF6L, KAT2B, WSB1, THOP1, TXNRD2, CTH, WARS1, DLEU2, POM121, PAXX, RANGAP1, DIRAS1, ENTPD6, ARPC1B, SINHCAF, RNF130, SLC25A1, CERS5, SCAP, UBXN6, PPIA, PEBP1, NR4A3,
PSMA7, XRCC6, SMO, CELSR2, SNHG15, MSTO1, FN3KRP, UQCRC1, PAXIP1, PDIA3, OAZ1, ING3, CHCHD2, GSTK1, SEMA6A, AGPAT1, FASTKD2, NNT, TRIOBP, BGLAP, GNAS, RBAKDN, TTC21B, PITPNB, COMMD4,
PRR34-AS1, IRS2, E2F7, ATP6V0B, ACSL1, TP53TG5, HPS4, ST6GAL1, HHAT, PMP22, NRBP2, MCOLN1, RBX1, LOC100506606, DENND6A, PSMD6, MXI1, YIPF4, DLX1, DLX2, DNAJC14, PSPC1, SMAD9, RNF123, ZSCAN25,
SNX4, ANTXR1, HDDC2, PRR22, ABHD17A, LOC100507520, SLC35A5, GSTA4, SGK1, MCAM, PPT2-EGFL8, ZNF593, CHCHD3, HIRA, CA5B, PTPRM, INTS9, KMT5A, RAP2B, TRAIP, YJU2, RCAN3, SORT1, DGCR2, KLHL22,
AFDN, TAMALIN, AKAP6, CACYBP, P2RX4, SLC9A3-OT1, RPL23AP82, IL17RA, RAB40B, CABLES1, ZNF517, APOBEC3B, NRP2, H2AZ2, LZTS2, SLC25A13, BBS5, MAGI2, ADGRV1, FASTK, C22orf23, PAG1, STK11IP, GGH, CNPY2,
CYP27A1, ABCB8, LAMTOR4, NDUFS3, SZRD1, ITPKB, NDUFB2-AS1, COX6A1, GUSB, RIPK1, ITGB7, MRPL45P2, SPNS1, SEMA3F-AS1, GPAM, FAM184B, ODC1, RBM5, EPS15, GPN3, ADI1, DNM1L, MRPS7, FUS, HLA-F-AS1,
SRI, RAN, LSM7, AKIP1, ARRDC3-AS1, PPFIBP2, TBC1D7, ERBB3, MCRS1, GNB1L, GAL3ST4, PNPLA3, TMEM177, UBL3, LOC100129148, SERGEF, GSDMD, TEKTIP1, RAB17, MELTF, NUP50-DT, LOC100506354, MCM7, ROBO1, ALG10,
MARVELD1, COXFA4, QRICH1, LHB, CCDC171, SYNGR1, TRIM62, SNORA5A, LNP1, MLANA, LMBRD1, CTSZ, STT3B, ICA1L, WIPI1, RAB5B, TIMM50, AMZ2P1, CHPT1, ADCK5, ADCK2, GCSAM, ENTPD1, SPINDOC, ALKBH7,
KCTD15, SLC25A25, TIPRL, TIMM13, CIT, DHX36, OSTM1, ARNT2, EGLN1, AMIGO3, ZBTB2, POLR3G, B3GAT3, LINC00667, MFSD12, EBLN2, RPSAP9, PKLR, PTRH1, RFC2, ANKRD39, HSDL1, DNAJC8, PLXNC1, STX7,
RRP9, LAMTOR1, LARP4, SIK1, GPATCH3, LMNB2, AGAP3, MRPL27, ZFYVE27, NUP93, RBMXL1, IFT81, PUF60, KREMEN1, PDCL3, HMG20B, MON1A, ZNF596, PHACTR1, NDUFA11, IL17RC, STARD7-AS1, NDUFS7, CASP2, MIR635,
SCARB1, MIR3618, BLOC1S1-RDH5, RNF126, KPNB1, ZZZ3, AHCYL1, RASSF2, CENPM, ATP13A1, CLIP1, TSNAX, THSD1P1, LOC728715, SNORA5C, DEPP1, AVPI1, SRSF2, SESTD1, SPAG9, NBEA, DPM2, S100A1, CYP2U1, FAM53B,
MTCH2, LOC390806, LOC100506860, CNPY4, PAOX, CIRBP, DCTN6, TNKS2-DT, INE2, BLOC1S1, ERN1, FDX2, ZNF394, FARP2, ABCG5, PKNOX1, ACADS, TP53I13, PAM, KLHL21, CCDC88A, POLR3K, POLR2J, ETS1, TOP1MT,
ATF7, PCGF6, IFT25, VAT1, AMOT, BORCS8, LOC100128130, HYAL2, SMARCD1, MIR4741, ADAMTS4, MIR4647, MRPS28, ZNF704, CHAF1A, INPPL1, UQCR11, RNFT1, KLHL41, CTSF, NPPA, TSPAN10, DTYMK, SPRED1, MEX3B,
TPT1-AS1, ELAC1, LINC00265, CCNE2, SELENOK, USP19, PPP1R8, EIF4EBP1, KXD1, RBM3, RPL23AP53, SKIC8, PHLPP1, MARCHF2, TMEM70, MYDGF, TLE5, GNRH1, RNF185, BEGAIN, GPAT4, BID, ZBED4, ATP5MC3, CATSPERQ,
CALR, JMJD7, TEN1-CDK3, ZNF684, PBRM1, RDH5, IGSF8, POU6F1, MELTF-AS1, KHSRP, NPLOC4, LINC01963, POMGNT1, TMTC4, CRKL, SHC4, SNORA17B, DUSP22, LPGAT1, ANKRD52, PTPRU, KIAA1614, CCDC167, MBD3, AKR7A2,
IMPACT, LRRC70, SLC1A4, SLC7A5P1, SNAP29, RORA, NDUFA7, GALNT11, SHANK3, TUBA1A, LOC400927, LOC100653247, NME2, SELENOH, UBA3, FAM13B, FHIP2B, ARHGEF26, MGC27345, C1orf54, SPR, SEM1, AGA, ZNF101, SNX21,
RBBP7, APOBEC3C, SHOX2, APOBEC3A, AEBP1, SYCP3, RPA2, POP7, AZIN2, DNAJA4, ANK3, IFT56, SLC38A7, TIMM10, USP54, BCL2, RHEB, JMJD7-PLA2G4B, SRGAP3, IL6R, ATP6V0A2, LRRC69, DOCK7, WASHC2C, NOM1,
LOC100506458, MUSTN1, CYREN, C11orf16, ZNF282, RAD54L2, SETMAR, AAMP, MCM5, LOC100507577, OPHN1, ATAD3A, EPM2A, DTX2P1-UPK3BP1-PMS2P11, EXTL3, CANX, NPHP4, PRMT2, OS9, ANKRD40, MEIS1, UPP1, APRG1, TPCN2, HES6,
TSR2, ARIH2OS, FMN1, TXNL4A, FOXRED2, LSM5, LCMT2, USP33, ZDHHC14, GADD45B, EIF4E3, ACSL3, TMEM97, CNIH4, SNHG17, SLC2A8, BEST1, LINC00673, SH3BP1, ZDHHC3

Low expression (638):
CMIP, WAC, SUGT1P3, YME1L1, NSUN6, SCFD1, MICAL2, ABI1, PRAG1, TASOR2, RFFL, HERC2P10, AMPD3, UBB, WIPF2, IARS1, OSBP2, SEC61A2, PRKAR1B, MTRNR2L8, TAF3, LARP4B, CUTALP, CDC123, MMRN2,
CEBPB, NUDT5, MTPAP, UPF2, EPRS1, CUL2, VEGFA, RAD51L3-RFFL, SPTBN4, RAB18, APOC1, RPP38, CCNB3, TBCK, GDI2, CCDC7, SLC9A7, ABCC2, MYO7A, IL11, NAPSA, ZDHHC9, NET1, SNX5, PDE2A,
SESN2, GRIP2, PPP3CA, GTPBP4, OSBPL9, DCLRE1C, RBM17, ZEB1-AS1, RASA4, PPP3CA-DT, ZMYND15, ZIC2, CTC1, USP38, NAA35, CEACAM19, GOSR1, ZNF33A, ADAM32, UGP2, SPRED3, SLC6A6, PHF12, LYG1, MORC2,
CHST7, CEBPG, PTPN4, TMEM185B, PRPF18, CCDC85C, PSMF1, MPI, S100A5, BCO2, EHBP1, ABCC6, RPP25L, SLC6A9, BRCC3, PPP2R5C, GGNBP2, GCLC, SNAI3, UBAP1, SLC5A10, GPR68, MAP2K1, USP3, PRKD2,
SYT12, DLX4, PIPOX, SRP54, TNFRSF10A, SUV39H2, IRAK1, MIA2, LOC100132215, HIVEP3, EPC1, FAM86EP, ARL5B, PROB1, NECAP1, CREB3L1, PSCA, PEAR1, NFXL1, ASB13, NUMB, MAP3K14-AS1, METAP1, CLIC2, KIRREL2,
ACO1, SEPHS1, PROSER3, AKR1C3, REM2, DNAJC6, SETD3, DRC8, PRSS54, ACER2, U2AF1L4, RPP38-DT, RGS3, CMYA5, TTC7A, ARHGAP12, CDR2, TIGD1, GOLPH3, ZNF37A, C22orf15, PRORP, NSRP1, ISCA2, KIF5B,
C1S, SCARNA9, RAB30-DT, RSPRY1, SPATA24, PTGER4, ALKBH5, DEDD2, RAPGEF4, LOC100288846, CFAP263, MGLL, NANP, RAB3B, CSTF3, ERO1A, EML2-AS1, DCAKD, PDGFA, USO1, CENPV, UBA6, AIG1, CA9, GOLGA5,
ITPKC, R3HDM1, SPTLC2, AFTPH, ZNF140, TFEB, IFITM10, PSMD5, EMC9, GALR2, DDX52, TOX4, ALG13, SNORD17, H2BC20P, NTN1, ZNF594, GEMIN7, C17orf100, MSL3B, LOC100507033, IDS, CCNK, FBH1, TMEM25,
RNF214, SCFD2, LACTB, SACK1G, CCNY, LOC100507656, ZXDA, SYBU, EIF3J, ACBD5, USP43, STAM, PLEKHA6, LINC00999, SEMA4B, CEP89, HTATSF1, ARHGAP24, HRH1, VN1R1, NAA30, PPP2R5A, NME7, ABCC1, TMOD3,
ABCG2, VIPAS39, ARID4A, CYP1A1, CHST15, KLHL31, NAA10, NAAA, TRA2A, BCL6B, ZNF451, HPRT1, CYB561, BTBD10, AP2B1, MCL1, MED6, EIF3J-DT, PACS2, NPC1L1, JRKL, BLTP1, ZBTB25, CUL4B, CHRNE,
UBOX5-AS1, DNAAF2, UCP2, BLOC1S4, TRPV1, BOLA2, SCARNA22, RUNDC1, WAC-AS1, HSPA14, MEGF6, TRIP11, IER5L, TMEM40, NR4A2, CSNK1G1, UBOX5, SOCS2, TOR4A, PCCA, SYNRG, SNORA50A, EPHB2, ARCN1, ZNF607,
ETV6, ANKRD42, MGARP, XRN2, OTUD4, ARHGEF16, ZNF75D, BCR, RASGRF1, WDR37, MAP3K14, RIGI, CES3, HAP1, SLC12A8, LOC100507306, MLLT10, CMA1, FCGBP, LASP1NB, STAT3, MASTL, SNORD42A, LRBA, UHRF2,
TOP2A, TANK, MGA, ADM, G6PD, FOSB, TRAPPC6B, FAM110A, GRAMD1B, CDC42EP2, HMGA1P8, NAA15, NOA1, TRIM16, PIAS3, ZNF827, CCDC87, CCDC81, RNF111, PPP4R3A, DNAI7, SH2D2A, CWC25, TRPM2, AREL1,
NFAT5, SLTM, TNFRSF18, CLCN4, SEC23B, VDR, SDF2, CHCHD10, TNFRSF21, SYMPK, DDX24, ZNF217, RBM41, CRNKL1, GOLPH3L, THOC2, SLC39A11, PRDM12, YTHDC1, ZFP90, LINC01023, PLAGL1, CSNK2A1, PEX13, RPL13AP20,
TNK1, KDM4C, MYO5B, ATP1A3, GAS6, RBFOX3, SIPA1L3, MGME1, TBC1D3, MRFAP1L1, SMPDL3B, HECTD1, ATP5F1C, SAV1, INPP5J, TRMT5, PPP1R13L, LOC440434, FAM120AOS, MAP2K3, ACTR3C, UTP3, PLXNA3, ZMYND8, ZNF146,
ATXN7L3, SUSD6, CCDC6, AQP1, SDR39U1, TSC22D1, MTRNR2L2, RPL13P5, LINC01061, AKIRIN2, SPECC1, TADA2B, NPR3, NEMF, USP3-AS1, KLHL35, ANKRD26, SHB, RALGAPA1, CHORDC1, MIER2, PDZK1, SPON2, PLEKHG6, SLC7A6,
IPPK, GSDMB, TIMM9, IL15RA, GGACT, GMPR2, MRPL1, NCBP1, ZNF865, ACTA2, JADE2, MAFG-AS1, SLC7A1, CAMSAP3, NUFIP2, USP10, PUS3, TBX10, RPE, BLCAP, SNORA84, PGM2L1, LRRC37A4P, ATG4A, DRP2,
PFKP, FBXL14, SPATA7, RSU1, YY1, CREB3, MIR3651, SULT1A2, GRSF1, LOC100129534, OSBP, RANBP6, AP2A1, CDNF, NCOA3, GAS6-AS1, DDX10, KLHDC9, BIRC2, SEC24D, USP2-AS1, VMO1, LRRC37A6P, BCAT2, RBM7,
TERF2, UBE2A, KIN, SLC17A5, FKBP5, FCHSD2, SLAIN2, BAZ1A, ARHGAP35, COX10, RFESD, RARA, PITRM1, STX18, SPINT2, VRK3, NEK11, LOC100049716, ADAP1, FAM120A, RAB37, TTC39A, OSCAR, WDR20, RRAGA,
COMMD3-BMI1, SLC10A3, HAPSTR1, SLC50A1, ARFGAP3, SEC24B, ABCA12, ATF7IP, CELSR1, PGRMC1, CCDC192, SCAMP1, MYH15, PTCHD3P1, CASP8, ATXN1, CRACR2B, CARD8, PARD3, FAM222B, PITRM1-AS1, VIPR1, SYNJ2, ANKRD19P, SERTAD3,
CLSTN3, ZNF248, PLA2G4C, TTC9C, GRIP1, KRT18, BCL9L, GSE1, THTPA, CDK6, CIDEB, NUAK2, UBE2R2, VAMP2, CORO6, LOC100130950, CTBP1-DT, ZMYND11, CSNK2A3, KLHL36, MAPK13, DUS2, STC2, ADK, FIP1L1,
EXPH5, BMI1, MAP4K5, ACBD3, ANAPC4, STAMBPL1, SCARF1, KDELR1, MAP3K5, SPTLC1, ACBD4, UBE2G1, LTK, KHNYN, GSKIP, PEX5, NMRK1, YLPM1, DRC10, WDR44, ANK1, ACE, SAXO4, LIMD1, EXOC1,
PRMT5-AS1, ZNF337, TTLL13, VASP, SEL1L, AKAP11, ANKRD27, TMEM256-PLSCR3, RAPGEFL1, KIAA0319, PPAT, LOC100507546, LOC113230, CNOT12, PARP2, ESAM, RNR2, DUSP11, CCNG1, ZBTB45, ADCY7, CASC3, UTP6, NAA20, DNAJC7,
REXO2, NUDT19, MKRN2OS, SQLE, GRAMD2A, ASF1A, MORC2-AS1, AMMECR1, TRIB3, ITGB1, UBAP2, TARS1, STK38, LIN37, MAPK14, MINK1, CARNMT1, INSRR, GRIK5, TRAF3, NKAPD1, ING2, FAM185A, UBXN4, INSIG2,
PGRMC2, TRIM14, THSD4, KRT7, FAM3A, CRISPLD2, STRN3, PLEKHM1, CDRT4, TSPAN1, SHLD1, ADAP2, G2E3, AP5M1, AACS, TNFRSF25, TNFRSF10D, PSME2, MYO5C, MED29, CARD19, GRB7, TEC, NDRG4, GLS,
TOPORS, CENPBD1P, GPBP1L1, SP6, LOC100130746, MCTS1, TUFT1, SRPK1, TNS4, STAT4, TMEM238, PDS5A, LRP5
